Disease: Joubert Syndrome 16
Species: Caenorhabditis elegans
Database: Alliance of Genome Resources disease annotations
Description: A Joubert syndrome characterized by molar tooth sign on brain imaging, oculomotor apraxia, variable coloboma, and rare kidney involvement that has material basis in homozygous mutation in the TMEM138 gene on chromosome 11q.
Identifier: DOID:0110985
Synonyms: JBTS16; TMEM138-RELATED CONDITION
Parent terms: is a Joubert syndrome
Evidence codes: IEA electronic annotation

Associated genes (1):
- tmem-138 (Transmembrane protein 138): implicated via orthology, IEA based on TMEM138 (Hsa)
